# dynactin binding

Organism: Homo sapiens
Source: Harmonizome dataset GO Molecular Function Annotations 2023
Set type: molecular function
Association: gene-molecular function associations from curated gene annotations
Measurement: association by literature curation

Interacting selectively and non-covalently with any part of a dynactin complex; dynactin is a large protein complex that activates dynein-based motor activity. (Gene Ontology, GO_0034452)

Genes (12):
- BBS4 (Bardet-Biedl syndrome 4)
- BICD1 (BICD cargo adaptor 1)
- BICD2 (BICD cargo adaptor 2)
- BICDL1 (BICD family like cargo adaptor 1)
- GSK3B (glycogen synthase kinase 3 beta)
- HOOK3 (hook microtubule tethering protein 3)
- HTT (huntingtin)
- MAPT (microtubule associated protein tau)
- PAFAH1B1 (platelet activating factor acetylhydrolase 1b regulatory subunit 1)
- SNX5 (sorting nexin 5)
- SNX6 (sorting nexin 6)
- SPTBN5 (spectrin beta, non-erythrocytic 5)

Link: http://amigo.geneontology.org/amigo/term/GO:0034452
